Organism: Mus musculus
Source: Mouse Genome Informatics, Mammalian Phenotype annotations of single-gene genotypes

Genes whose perturbation gives this phenotype (15):
- Ccr1 (C-C motif chemokine receptor 1): Ccr1<tm1Gao>/Ccr1<tm1Gao> PMID:19079579
- Ccr2 (C-C motif chemokine receptor 2): Ccr2<tm1Ifc>/Ccr2<tm1Ifc> PMID:11591787
- Dpp4 (dipeptidylpeptidase 4): Dpp4<em1Rba>/Dpp4<em1Rba> PMID:27892925; Dpp4<tm1.1(DPP4)Pbmj>/Dpp4<tm1.1(DPP4)Pbmj> PMID:28348219
- Ebi3 (Epstein-Barr virus induced gene 3): Ebi3<Gt716Lex>/Ebi3<Gt716Lex> PMID:23102608
- Egfr (epidermal growth factor receptor): Egfr<Mhdadsk5>/Egfr<+> PMID:28404843
- Ifit1 (interferon-induced protein with tetratricopeptide repeats 1): Ifit1<tm1(KOMP)Vlcg>/Ifit1<tm1(KOMP)Vlcg> PMID:24198415
- Ifnar1 (interferon (alpha and beta) receptor 1): Ifnar1<tm1Agt>/Ifnar1<tm1Agt> PMID:16985170; Ifnar1<tm1Agt>/Ifnar1<tm1Agt> PMID:26867177
- Ifng (interferon gamma): Ifng<tm1Ts>/Ifng<tm1Ts> PMID:9973424; Ifng<tm1Yiw>/Ifng<tm1Yiw> PMID:11864749
- Muc4 (mucin 4): Muc4<tm1Unc>/Muc4<tm1Unc>
- Myd88 (myeloid differentiation primary response gene 88): Myd88<tm1Aki>/Myd88<tm1Aki> PMID:19079579; Myd88<tm1.1Defr>/Myd88<tm1.1Defr> PMID:26136579
- Plat (plasminogen activator, tissue): Plat<tm1Mlg>/Plat<tm1Mlg> PMID:23919993
- Ptgdr (prostaglandin D receptor): Ptgdr<tm1Sna>/Ptgdr<tm1Sna> PMID:28630327
- Serpine1 (serine (or cysteine) peptidase inhibitor, clade E, member 1): Serpine1<tm1Mlg>/Serpine1<tm1Mlg> PMID:23919993
- Stat1 (signal transducer and activator of transcription 1): Stat1<tm1Rds>/Stat1<tm1Rds> PMID:20386712
- Ticam1 (TIR domain containing adaptor molecule 1): Ticam1<Lps2>/Ticam1<Lps2> PMID:26015500

Phenotype: increased susceptibility to Coronaviridae infection induced morbidity/mortality
increased likelihood that an organism will display the expected moribund state caused by a Coronaviridae infection or from components of or toxins produced by a virus from this Family
Identifier: MP:0031048
Synonyms: decreased resistance to Coronaviridae infection induced morbidity/mortality; increased sensitivity to Coronaviridae infection induced morbidity/mortality
Parent terms: is a increased susceptibility to Coronaviridae infection; is a increased susceptibility to Riboviria infection induced morbidity/mortality
